Organism: Homo sapiens
Source: Enrichr library ARCHS4 Cell-lines
Set type: genes most highly and specifically expressed in a cell line or tissue across uniformly processed public RNA-seq samples
Resource: http://amp.pharm.mssm.edu/archs4

Genes (2395):
A4GNT, AADAT, AANAT, AASDH, ABCA17P, ABCC13, ABCD1, ABHD14A, ABHD17B, ABI1, ABRACL, ABTB1, ACACB, ACAP1, ACAP2, ACCS, ACOT1, ACOT4, ACP3, ACR, ACRBP, ACRV1, ACSL5, ACSS1, ACTG1P1,
ACTL8, ACTN2, ACTR2, ACY3, ADA, ADAM12, ADAMTS3, ADAMTS8, ADARB2, ADCY10P1, ADGRB1, ADGRE2, ADGRG3, ADGRG5, ADGRL3, ADM5, ADORA3, ADPGK, ADPRH, ADRA2A, AFF2, AFG3L2, AGAP2, AGAP7P, AGGF1P1,
AGGF1P10, AGGF1P2, AGPAT2, AGTRAP, AIF1, AK3P3, AKNA, ALAS1, ALDH16A1, ALDH1L2, ALDH3B1, ALG1L10P, ALG1L11P, ALG1L13P, ALG1L2, ALG1L6P, ALG1L9P, ALKBH7, ALOX12B, ALOX5AP, ALS2CL, AMIGO1, AMIGO3, AMPD3, AMY2B,
ANGPT1, ANGPTL6, ANKLE1, ANKRD13D, ANKRD18EP, ANKRD20A10P, ANKRD20A7P, ANKRD22, ANKRD26P3, ANKRD30BL, ANKRD31, ANKRD36BP2, ANKRD63, ANP32A, ANPEP, ANXA6, AOAH, AOX2P, AOX3P, APBB1IP, APEX1, APOBEC3G, APOBR, APPL1, ARC,
ARF3, ARFGAP2, ARGFX, ARHGAP15, ARHGAP19, ARHGAP22, ARHGAP25, ARHGAP27, ARHGAP30, ARHGAP4, ARHGAP45, ARHGAP9, ARHGDIA, ARHGDIB, ARHGEF1, ARHGEF2, ARHGEF6, ARHGEF9, ARID1A, ARID3C, ARID5A, ARK2C, ARL11, ARL13A, ARL4AP2,
ARL5C, ARL9, ARMCX1, ARMCX4, ARPC1B, ARRB1, ARRB2, ARRDC5, ASAH1, ASB12, ASB14, ASB2, ASCL3, ASIC1, ASPNAT, ASPRV1, ATE1OSP, ATF4P1, ATF4P2, ATF6B, ATG16L2, ATOH1, ATP10D, ATP12A, ATP13A4,
ATP23, ATP2A3, ATP2B3, ATP5MC2, ATP6V1G1P3, ATP8A1, ATP8B3, ATP8B4, ATXN7L1, AVP, AVPR1B, AVPR2, AZU1, B3GALNT1, B3GNT5, B3GNT8, B4GALT6, BAALC, BAHCC1, BANF1P2, BANK1, BARX1, BATF, BCKDHA, BCL11A,
BCL2, BCORL1, BCRP3, BEND4, BIK, BIN1, BIN2, BIN2P1, BLACE, BMP2K, BORCS8-MEF2B, BPI, BPIFA4P, BPIFB9P, BRD9P2, BRI3BP, BSPRY, BST1, BTG1P1, BTK, BTLA, BTNL10P, BTNL3, BTNL8, BUB1B-PAK6,
C11orf16, C1GALT1P3, C1QTNF3, C1QTNF4, C3AR1, C3orf86P, C8G, CA2, CA5AP1, CA7, CA8, CAB39P1, CACNA1C, CACNA2D4, CALCB, CALHM2, CALR, CAMK2G, CAMKK2, CAMP, CAP2P1, CAPN11, CAPN3, CAPNS2, CARD8,
CARMIL2, CASS4, CAT, CATSPERQ, CBFA2T3, CBL, CBLN2, CBX2, CBX3P2, CBX3P4, CBX8, CBY3, CC2D2B, CCDC106, CCDC13, CCDC148, CCDC154, CCDC169-SOHLH2, CCDC179, CCDC188, CCDC62, CCDC69, CCDC7, CCDC81, CCDC88B,
CCDC88C, CCER2, CCL3L1, CCL3L3, CCL3P1, CCL4L2, CCL5, CCNA1, CCNB3, CCND2, CCNJ, CCNY, CCR1, CCR2, CCSAP, CCSER1, CD180, CD1C, CD200, CD200R1L, CD244, CD247, CD27, CD300A, CD300C,
CD300LB, CD300LF, CD302, CD320, CD33, CD34, CD37, CD38, CD3E, CD4, CD44, CD48, CD52, CD53, CD69, CD72, CD74, CD79A, CD79B, CD82, CD83, CD84, CD86, CD8A, CD93,
CD96, CD99L2, CDADC1, CDCA7, CDCA7L, CDH12P2, CDH20, CDH26, CDHR4, CDK2AP2P1, CDK2AP2P2, CDK3, CDK6, CDKN1B, CDKN2AIP, CDKN2C, CDO1, CEACAM21, CEACAM3, CEACAM4, CEACAM6, CEBPA, CEBPD, CEBPE, CEL,
CELA1, CELA3B, CELF2, CELSR3, CENPUP2, CEP135, CEP164P1, CEP170, CEP170P1, CERCAM, CERKL, CES3, CFAP119, CFAP144P1, CFAP47, CFD, CFL1P6, CFP, CGAS, CGREF1, CHAD, CHAT, CHCHD2P6, CHI3L1, CHIA,
CHIC2, CHID1, CHKB-CPT1B, CHMP1B, CHRDL1, CHRFAM7A, CHRNA10, CHST11, CHST4, CHST7, CHSY1, CIAO2AP1, CIART, CIB3, CICP12, CICP16, CICP24, CICP26, CICP4, CICP9, CIDEB, CIITA, CILP, CIMIP2B, CIRBP,
CISH, CITED2, CITED4, CKLF, CKLF-CMTM1, CLCP2, CLDN10, CLDN18, CLEC11A, CLEC12A, CLEC12B, CLEC1B, CLEC2B, CLEC4D, CLEC4E, CLEC5A, CLEC9A, CLECL1, CLGN, CLK2P1, CLN6, CLNK, CLXN, CMA1, CMAHP,
CMPK2, CMTM1, CMTM2, CMTM3, CMTM7, CNBD1, CNGA4, CNKSR2, CNN2P3, CNN2P9, CNN3P1, CNPY3, CNTD1, CNTF, CNTRL, COCH, COL23A1, COL24A1, COL6A4P2, COL9A2, COMMD8, CORO1A, CORO7, COX11P1, COX20P2,
COX4I1P2, COX5BP6, CPA3, CPA5, CPD, CPLX3, CPNE2, CPNE5, CPNE7, CPNE9, CPSF1, CPXM1, CRACD, CRACR2A, CRHBP, CRIP1, CRIP1P3, CRIPTOP5, CRISPLD1, CROCC2, CROCCP4, CRYBB1, CRYGS, CSF1R, CSF2RB,
CSF3R, CSH2, CSN1S1, CSNK2A3, CST7, CSTA, CTAGE7P, CTBS, CTDP1, CTHRC1, CTNNA3, CTSE, CTSF, CTSG, CTSS, CTSW, CTSZ, CUBNP2, CUX2, CX3CR1, CXCL6, CXCR2, CXCR3, CXXC1, CYB5R4,
CYBA, CYBB, CYBRD1, CYP2C8, CYP2D8P, CYP2E1, CYP46A1, CYP4F25P, CYP4F60P, CYRIB, CYTH4, CYTIP, CYTL1, DACH1, DAGLA, DAGLB, DAOA, DAP3P1, DAP3P2, DAPP1, DAZ4, DBIP2, DCAF4L1, DCAF7, DCK,
DCUN1D4, DDAH2, DDN, DDOST, DDX10P1, DDX39BP1, DDX39BP2, DEAF1, DEF6, DENND1C, DENND3, DENND5A, DEPTOR, DERL3, DGKG, DGKZ, DGKZP1, DHRS4L1, DHRS9, DHX15, DHX40P1, DIAPH2, DISC1, DISP3, DKK2,
DLEU7, DLGAP3, DLK1, DLL1, DLL3, DNAH1, DNAJA2, DNAJB11, DNAJC12, DNAJC5B, DNAJC5G, DND1, DND1P1, DNM1P17, DNM1P46, DNM1P47, DNMT3A, DOC2A, DOC2GP, DOCK10, DOCK11, DOCK2, DOCK8, DOK2, DOK3,
DOK6, DOP1B, DPEP2, DPEP3, DPP7, DPRXP2, DPY19L2, DPY19L2P1, DPY19L2P2, DPY19L2P4, DPY19L2P5, DRC7, DRD4, DUSP2, DUSP22, DUSP23, DUSP29, DUSP5P1, DUSP6, DUSP8P5, DUT, DUTP6, DUX4, DUX4L34, DUX4L37,
DUX4L50, DUX4L9, DUXAP5, DYDC2, DYNLT5, DYSF, DZIP1L, E2F3P1, E2F6P4, EAF2, EBAG9P1, ECM1, EDEM1, EEF1A1P39, EEF1DP3, EEF1DP4, EEF1GP7, EFCAB8, EFCAB9, EGFL7, EGLN1, EGR2, EIF1P4, EIF3L, EIF3LP2,
EIF3LP3, EIF4EBP1P1, EIF4EBP2, EIF4EBP3, EIF4HP2, ELANE, ELMO1, ELN, ELOCP19, ELOVL3, EMB, EMID1, EMILIN2, ENDOU, ENG, ENGASE, ENOSF1, ENPP4, ENPP7P10, ENPP7P11, ENPP7P5, ENTPD1, ENTREP2, EPDR1, EPHB6,
EPX, ERAS, ERG, ERICH6B, ERLEC1P1, ERLIN1, ERLN, ERMN, ERP27, ERP29, ERV3-1, ERVFRD-1, ERVMER34-1, ESAM, ESCO1, ESPNP, ESRRAP2, ESYT2, ESYT3, ETHE1, ETV6, EVA1B, EVC, EVC2, EVI2A,
EVI2B, EXD1, EXOC1, F13A1, F8A3, FABP5, FADS2, FAM107B, FAM110A, FAM151A, FAM180B, FAM184B, FAM197Y3, FAM209A, FAM209B, FAM217B, FAM221A, FAM228A, FAM30B, FAM30C, FAM32BP, FAM43A, FAM43B, FAM47DP, FAM53A,
FAM78A, FAM86FP, FAM86KP, FAM86MP, FAM90A1, FAM90A25P, FAM90A2P, FAM91A3P, FANCD2P2, FAR2, FARSA, FBN2, FBXL14, FBXO39, FBXO43, FCER1G, FCF1P2, FCF1P7, FCF1P8, FCGR1A, FCGR1BP, FCGR1CP, FCGR2B, FCGR2C, FCGRT,
FCHO1, FCHSD2, FCRL6, FDPSP2, FERMT3, FES, FEZF2, FFAR4, FGD3, FGF16, FGFBP3, FGR, FHIP2A, FITM1, FKBP4, FLI1, FLT3, FMNL1, FNDC10, FNDC8, FOLH1, FOLR2, FOLR3, FOXD4L1, FOXD4L3,
FOXD4L4, FOXD4L5, FOXN3, FOXP2, FOXP3, FOXR1, FPGT-TNNI3K, FPR2, FRAT1, FRAT2, FRG1DP, FRG1EP, FRG1KP, FRG2C, FRG2EP, FRG2KP, FRYL, FTCDNL1, FUT4, FUT7, FXYD5, FXYD6P2, FYB1, GAA, GAB3,
GABARAPL3, GABRR2, GAL3ST4, GALK1, GALNT14, GALNT18, GALNT3, GALNT7, GALNTL6, GALR3, GAPDHP14, GAPDHP62, GAPT, GAR1, GASK1A, GATM, GBA3, GBE1, GBGT1, GCA, GCNT1, GCSAM, GDF1, GDF6, GDPD4,
GFI1, GFOD1, GFRA3, GGACT, GGT5, GGTA1P, GH1, GHRL, GIMAP1, GIMAP2, GIMAP5, GIMAP6, GIMAP8, GIT2, GJD3, GLRA2, GLRB, GLUD1P3, GLULP5, GLYAT, GLYATL1P1, GM2A, GMFG, GMIP, GNA15,
GNAI2, GNAQ, GNB3, GNB4, GNG2, GNG7, GNLY, GNPTAB, GOLGA2P3Y, GOLGA6L3P, GOLGA8H, GOLGA8IP, GOLGA8J, GOLGA8K, GOLGA8M, GOLGA8N, GOLGA8Q, GOLGA8R, GOLGA8S, GOLGA8T, GOLGA8VP, GP1BB, GP9, GPA33, GPAT2,
GPATCH2L, GPC2, GPN3, GPR132, GPR141, GPR142, GPR150, GPR156, GPR160, GPR162, GPR45, GPR55, GPR65, GPR84, GPR85, GPR88, GPRASP1, GPS2P2, GPSM3, GPX1P1, GPX7, GRAMD4, GRAP, GRAPL, GRB2,
GRIK5, GRK1, GRK2, GRK3, GRK6P1, GSDMD, GSN, GSPT2, GSTA10P, GSTM1, GSTM2P1, GSTM3, GSTM5, GSTO1, GTF2IP23, GTF2IP9, GTSF1, GUCA1B, GUCY1A1, GUCY1B1, GUSB, GUSBP4, GXYLT1P3, GXYLT1P4, GXYLT1P5,
GXYLT1P6, GYPC, GYS2, H1-7, H2AB3, H2BW2, HAAO, HACD4, HAL, HAPLN4, HAUS4, HAVCR2, HBQ1, HCG4B, HCG9P5, HCK, HCLS1, HCRT, HCST, HDC, HEATR4, HENMT1, HERC2P10, HES6, HESX1,
HEXA, HEYL, HGF, HHEX, HIGD1B, HIVEP3, HK3, HLA-DMA, HLA-DPA1, HLA-DPB1, HLA-DRA, HLA-DRB1, HLA-DRB3, HLA-DRB4, HLA-P, HLA-T, HLF, HLX, HMGA1P2, HMGA1P3, HMGB1P16, HMGB1P35, HMGB1P44, HMGB3P20, HMGB3P22,
HMGB3P4, HMGN1, HMGN1P11, HMGN5, HOXA1, HOXA10, HOXA13, HOXD12, HOXD13, HPDL, HPGDS, HPS1, HRH4, HSD17B11, HSD17B12, HSD17B1P1, HSFX1, HSH2D, HSPA12B, HSPA6, HSPA7, HTR1B, HTRA3, HVCN1, HYAL3,
ICA1, ICAM3, ICAM4, ICOSLG, IDH2, IFFO1, IFI16, IFI27L2, IFITM5, IFNA20P, IFNA21, IFNL3P1, IGF2BP2, IGFBP2, IGFBP7, IGHV3-73, IGHV3-74, IGHV4-59, IGHV5-78, IGKV1OR2-108, IGLL1, IGLVIVOR22-1, IGSF10, IKBKE, IKBKGP1,
IKZF1, IL10RA, IL12RB2, IL16, IL17B, IL17RE, IL18RAP, IL1B, IL22RA2, IL27RA, IL2RG, IL3RA, IL6R, IL9R, IL9RP3, IMMP1LP3, IMPA2, INA, INHCAP, INKA1, INPP5D, INSM1, INTS6L, INTS6P1, IPCEF1,
IPPKP1, IQCN, IQSEC3, IRAG2, IRAK3, IRF2BP2, IRF5, IRF8, IRGM, IRX3, IRX5, ITGA4, ITGA5, ITGA9, ITGAL, ITGAM, ITGB1BP2, ITGB2, ITGB7, ITIH1, ITIH4, ITLN1, ITM2A, ITPRIPL1, IZUMO4,
JAK3, JARID2, JDP2, KANK4, KARS1P3, KAT6B, KBTBD11, KBTBD8, KCNA6, KCNAB2, KCNE2, KCNE3, KCNG2, KCNH4, KCNH7, KCNIP1, KCNJ1, KCNJ12, KCNK12, KCNK5, KCNK9, KCNQ4, KCNQ5, KCNV2, KCTD8,
KDM2B, KDR, KHDRBS2, KIAA0930, KIF17, KIF21B, KIF26B, KIF28P, KIR2DL3, KIR3DL2, KIRREL2, KIT, KL, KLF16, KLHDC1, KLHDC7B, KLHL2P1, KLHL31, KLHL35, KLHL6, KLRA1P, KLRB1, KLRG2, KNOP1P4, KRABD5,
KRT17P1, KRT17P2, KRT17P3, KRT17P8, KRT18P63, KRT8P46, KRTAP4-16, KRTAP5-5, KRTAP5-9, KY, LAG3, LAIR1, LAIR2, LAMC3, LAPTM5, LAX1, LBP, LBX2, LCP2, LCT, LDHAP2, LDLRAD2, LDLRAD4, LEFTY1, LENG9,
LGALS12, LGALS9, LGALS9B, LGSN, LHX3, LHX6, LILRA1, LILRA2, LILRA3, LILRA4, LILRB1, LILRB2, LIMD2, LIMS3, LIN7A, LINGO3, LIPE, LIPJ, LIPM, LIPN, LKAAEAR1, LMAN1L, LMO1, LMO2, LOXHD1,
LOXL3, LPAR2, LPCAT2, LPO, LRAT, LRATD2, LRCH4, LRIT3, LRP3, LRPAP1, LRRC17, LRRC18, LRRC24, LRRC25, LRRC27, LRRC31, LRRC34, LRRC37A12P, LRRC37A15P, LRRC37A4P, LRRC37B, LRRC43, LRRC56, LRRC63, LRRC70,
LRRC74A, LRRC8C, LRRIQ4, LSM6, LSP1, LST1, LTB4R2, LTC4S, LTV1P1, LXN, LY75, LY75-CD302, LY86, LY9, LYG2, LYL1, LYPD8, LYST, LYZ, M1AP, M6PR, MAB21L1, MACROD2, MACROH2A1, MAGEH1,
MAGOH, MAGOH2P, MAML3, MAN1A1, MAN2A2, MAN2B1, MANBA, MANSC4, MAP10, MAP1S, MAP3K15, MAP3K8, MAP4K1, MAP4K2, MAPKAPK3, MARCKSL1P1, MARK3P3, MARVELD1, MAT1A, MATK, MBLAC2, MBTD1, MCCD1, MCCD1P1, MCCD1P2,
MCEMP1, MCFD2P1, MCHR2, MCOLN2, MCRIP2P1, MDFI, MDFIC, ME3, MED28P3, MEF2C, MEGF10, MEGF6, MESP2, MEST, MFAP4, MFNG, MFSD1, MFSD6L, MGAM, MGAT4D, MGAT4EP, MGMT, MIA, MIA-RAB4B, MIB1,
MICALL2, MICF, MICOS10-NBL1, MILR1, MIPEPP3, MIS18BP1, MLC1, MLLT10, MLLT10P1, MLLT10P2, MLNR, MLXIP, MMP21, MMP28, MMRN1, MNDA, MPL, MPO, MRC2, MROH4P, MROH6, MROH7-TTC4, MRPL40P1, MRPL42P6, MRPS18AP1,
MRPS31P2, MRPS31P4, MRTFA, MS4A14, MS4A3, MS4A4A, MS4A6A, MS4A7, MSRA, MSRB3, MSS51, MT1G, MT1XP1, MTATP6P26, MTCO1P27, MTCO2P27, MTCO3P43, MTF2, MTM1, MTMR8, MTND2P23, MTND2P40, MTND3P10, MTND4P26, MTND5P28,
MTND6P9, MYB, MYBPC3, MYC, MYCN, MYDGF, MYL11, MYLIP, MYLK2, MYO15B, MYO18A, MYO18B, MYO1F, MYO1G, MYO7A, MYOM2, MYOZ1, MYOZ3, MYT1, MZT1P2, MZT2A, NAA11, NAA80, NAGA, NALF2,
NANOGNBP2, NANOS2, NANOS3, NAPRT, NAT8B, NBPF4, NBPF6, NCAN, NCAPGP1, NCF1, NCF1B, NCF1C, NCF2, NCF4, NCKAP1L, NDST3, NDUFA3P1, NDUFAF4P3, NDUFB10P1, NDUFB5, NDUFB8, NETO2, NEU3, NEURL1, NEURL2,
NEUROG2, NEUROG3, NEXMIF, NFAM1, NFYA, NHLRC4, NIFKP3, NINJ2, NIPSNAP3B, NKG7, NKPD1, NKX2-3, NKX2-5, NKX3-2, NKX6-1, NLGN3, NLRC3, NLRC4, NLRP3, NLRP6, NMD3P1, NME8, NMI, NMNAT3, NMUR1,
NOA1, NOD1, NODAL, NOG, NONOP2, NOP53, NOXA1, NOXRED1, NPAS1, NPB, NPBWR1, NPBWR2, NPIPA8, NPL, NPM1P49, NPM3, NPR3, NPW, NR3C2, NR5A1, NREP, NRGN, NRIP2, NRIP3, NRL,
NRN1, NRN1L, NRROS, NRTN, NRXN1, NRXN2, NSFP1, NSUN7, NT5C2, NTN1, NTNG2, NTSR1, NUCB2, NUDT17, NUDT19P3, NUDT3, NUDT8, NUTM2A, NUTM2B, NXF3, NXF5, OCA2, OCIAD1, OCM, OGFOD1P1,
OLFM4, OLIG1, OMG, OPRK1, OPRL1, OR10V3P, OR11H7, OR14I1, OR1F1, OR1F2P, OR1K1, OR2B11, OR2B7P, OR2B8, OR2K2, OR2L1P, OR2V1, OR4A49P, OR52K3P, OR52W1, OR5C1, OR5K2, OR6L2P, OR6R2P, OR7A17,
OR7E16P, OR7E22P, OR7E36P, OR7E59P, OR7E7P, OR9A2, OR9A4, OR9N1P, ORAI2, OSBPL7, OSCAR, OSM, OSTCP1, OSTF1, OTOP2, OTULINL, OXER1, OXT, P2RX1, P2RX2, P2RY1, P2RY12, P2RY13, P2RY14, P2RY2,
P2RY8, P3H1, P4HB, PABPC1P7, PADI2, PADI4, PAG1, PAK1, PAK6, PALD1, PARL, PARP10, PARP8, PARVG, PAWRP1, PAX5, PBX2, PBX4, PCDH11X, PCED1A, PCLAF, PCP2, PCYOX1L, PDC, PDCD4,
PDE1A, PDE1B, PDE3B, PDE4B, PDE6B, PDE6C, PDE6H, PDLIM1P4, PECAM1, PER3, PET100, PFN1P8, PGA4, PGA5, PGAM1P10, PGAM4, PGBD4P1, PGLYRP1, PGS1, PHACTR2P1, PHB1P6, PHB1P9, PHETA2, PHF7, PHGR1,
PHLPP1, PIK3AP1, PIK3CD, PIK3CG, PIK3IP1, PIK3R1, PIK3R5, PIK3R6, PILRA, PITPNM1, PIWIL4, PJVK, PKDREJ, PKN1, PLA2G1B, PLAAT2, PLAAT5, PLAC1, PLAC8, PLAC8L1, PLAGL1, PLB1, PLCB2, PLCL2, PLD4,
PLEK, PLEKHA2, PLEKHG4, PLEKHM1P1, PLEKHO2, PLGLB1, PLGLB2, PLPPR3, PLTP, PLXND1, PM20D2, PML, PMS2P10, PMS2P2, PMS2P6, PMS2P7, PMVK, PNLDC1, PNMA3, PNMA5, PNMA6A, PNMA6B, PNPLA7, PODXL2, POLD4,
POLE, POLR2B, POM121B, POM121L2, POPDC2, POTEA, POTEB3, POU4F1, POU5F1P6, PP2D1, PPAN-P2RY11, PPAT, PPFIA4, PPIP5K2, PPP1R18, PPP1R1A, PPP1R27, PPP1R3D, PPP1R3G, PPP6R1, PPT1, PRADC1P1, PRAM1, PRDM12, PRDM13,
PRDM8, PRELID2P1, PREX1, PRG2, PRKACB, PRKCB, PRKCQ, PRKCSH, PRKXP1, PROCA1, PROK1, PRR29, PRR5L, PRRT4, PRSS21, PRSS36, PRSS37, PRSS46P, PRSS50, PRSS51, PRSS57, PRTFDC1, PRTN3, PSD, PSD2,
PSG6, PSKH2, PSMG2, PSPC1P1, PSPC1P2, PSPHP1, PSTPIP1, PSTPIP2, PTCD2P2, PTCHD3P2, PTEN, PTGDR, PTGER1, PTGER2, PTGER4, PTGER4P2, PTGER4P3, PTGES3L-AARSD1, PTGIR, PTGR3, PTGS1, PTH2, PTH2R, PTK2B, PTMA,
PTP4A2P1, PTPN2, PTPN22, PTPN6, PTPN7, PTPRC, PTPRCAP, PTPRE, PTTG1P1, PTTG3P, PTX4, PVRIG, PVRIG2P, PWWP2B, PXDNL, PXK, PYCARD, PYGL, PYY, PZP2P, QRFP, QRICH2, QSOX1, QTGAL, RAB27A,
RAB33A, RAB34, RAB37, RAB38, RAB39B, RAB3C, RAB42, RAB44, RAB6B, RAB7B, RAB9B, RAC2, RAD23BP3, RAD9B, RADIL, RAET1K, RALBP1, RAMP2, RAP1A, RARRES2P11, RARRES2P2, RASA4, RASA4B, RASA4CP, RASA4DP,
RASAL3, RASGRF1, RASGRP2, RASGRP4, RASL11B, RASSF1, RASSF2, RASSF4, RBAK-RBAKDN, RBM14-RBM4, RBM46, RBMS1P1, RBPMS2P1, RCBTB2, RCC2P1, RCC2P6, RCSD1, RELT, REST, RET, RETN, REXO1L6P, RFLNB, RFX2, RFX4,
RFX8, RGCC, RGL4, RGPD3, RGPD4, RGPD5, RGS1, RGS10, RGS14, RGS17P1, RGS18, RGS19, RGS7BP, RGS9BP, RHOG, RHOH, RHOT1P1, RHOXF1P3, RILPL2, RIMBP3B, RIN3, RIPK3, RNASE2, RNASE3, RNASE6,
RNASEH2B, RNASET2, RNF122, RNF130, RNF135, RNF144A, RNF166, RNF175, RNF180, RNF220, RNF6P1, RNLS, RNMT, ROCK1, ROPN1L, RPIA, RPL10P14, RPL12P10, RPL12P16, RPL12P47, RPL13A, RPL13AP25, RPL13P, RPL13P12, RPL14P1,
RPL14P3, RPL18AP7, RPL18P10, RPL21P44, RPL22, RPL23AP60, RPL27, RPL28, RPL29P23, RPL3, RPL30, RPL30P11, RPL31, RPL34, RPL34P22, RPL38, RPL39P38, RPL5, RPL6P27, RPL6P8, RPL7AP28, RPL7AP71, RPL7P42, RPL7P45, RPL8,
RPL9, RPL9P33, RPL9P7, RPLP0, RPLP1, RPLP1P6, RPLP2, RPP25, RPS11, RPS13, RPS15AP36, RPS18, RPS18P9, RPS21, RPS21P1, RPS21P4, RPS23, RPS23P10, RPS23P5, RPS24, RPS24P12, RPS26, RPS26P6, RPS28, RPS28P7,
RPS29, RPS2P32, RPS2P52, RPS3, RPS3A, RPS4X, RPS6KA4, RPSAP22, RPSAP41, RPSAP52, RPSAP71, RPTOR, RPUSD3, RRAGD, RRH, RRN3P2, RSAD1, RSAD2, RSL24D1P6, RSPO2, RTL5, RTL8B, RTN4R, RUFY4, RUNX1,
RUNX1T1, RUNX2, RUNX3, RXFP1, RXFP2, S100A4, S100A8, S100A9, S100B, S100Z, S1PR4, SAMD13, SAMD14, SAMSN1, SAP25, SAPCD1, SASH3, SATB1, SAXO4, SCARF1, SCGB3A1, SCML2P2, SCT, SCUBE1, SCX,
SDCCAG8, SDHDP6, SEC13P1, SEC14L1P1, SEC14L5, SEC16B, SEC31B, SEC62, SEH1L, SEL1L2, SELENOF, SELL, SELP, SELPLG, SEMA3G, SEMA4A, SEMA4D, SEPTIN14P2, SEPTIN14P4, SEPTIN5, SEPTIN6, SERINC4, SERP1, SERP2, SERPINB1,
SERPINB10, SERPINB8, SESN3, SETDB2, SETP17, SETP20, SFMBT2, SGK3, SH2D3C, SH3BGRL, SH3BP1, SH3GL1P1, SH3GL1P2, SH3GL1P3, SH3KBP1, SH3RF3, SHANK1, SHANK3, SHH, SHISA3, SHISAL2A, SHISAL2B, SIGIRR, SIGLEC10, SIGLEC12,
SIGLEC15, SIGLEC17P, SIGLEC22P, SIGLEC26P, SIGLEC5, SIGLEC6, SIGLEC7, SIGLEC8, SIGLEC9, SIRPA, SIRPB1, SIRPB2, SIRPB3P, SIRPD, SIRPG, SIX2, SKOR1, SKOR2, SLA, SLA2, SLAIN1, SLAMF1, SLAMF8, SLC10A4, SLC12A9,
SLC15A2, SLC16A2, SLC16A6P1, SLC16A7, SLC17A9, SLC18A2, SLC1A7, SLC22A14, SLC22A16, SLC22A4, SLC25A19, SLC25A1P5, SLC25A24P1, SLC25A28, SLC26A10P, SLC28A3, SLC2A5, SLC2A7, SLC2A9, SLC30A3, SLC38A10, SLC38A5, SLC39A11, SLC43A1, SLC45A3,
SLC51A, SLC52A3, SLC5A10, SLC5A5, SLC66A2, SLC67A1-AS, SLC7A5P1, SLC8B1, SLC9A3, SLC9B1, SLCO2A1, SLCO4C1, SLCO5A1, SLITRK5, SMCHD1, SMCO2, SMIM10L2A, SMIM17, SMIM2, SMIM24, SMIM3, SMIM35, SMPDL3B, SMURF2P1, SMYD1,
SNAI3, SNCA, SNRPCP16, SNRPGP14, SNTB1, SNX20, SOHLH2, SORL1, SOWAHD, SOX4, SPACA5, SPAG8, SPATA20P1, SPATA25, SPATA2P1, SPATA32, SPATC1, SPATC1L, SPCS3, SPDYE12, SPDYE15, SPDYE17, SPDYE18, SPDYE19P, SPEF2,
SPHK1, SPI1, SPINK2, SPINK8, SPINT2, SPMAP2L, SPMIP6, SPN, SPNS2, SPNS3, SPRN, SPRY2, SRD5A2, SRD5A3, SRGN, SRP72, SRPX, SRSF9P1, SSC5D, SSPOP, SSR4, SSTR3, ST14, ST18, ST3GAL1,
ST3GAL5, ST3GAL6, ST6GALNAC3, ST6GALNAC4P1, ST8SIA4, STAC3, STAG3, STAP1, STARD5, STARD8, STAT5A, STIMATE-MUSTN1, STING1, STK10, STK26, STK32B, STOM, STPG2, STXBP5L, STYK1, SUCNR1, SULT1D1P, SUMF2, SUMO2P17, SUMO2P19,
SUN2, SV2A, SVOPL, SYCE1, SYCE1L, SYCE2, SYCP2, SYK, SYNE3, SYNGR1, SYNGR3, SYPL1, SYTL1, TACR2, TAF15, TAF9BP2, TAF9P3, TAFA3, TAGAP, TAOK3, TARDBPP2, TARM1, TAS2R2, TAS2R39, TAS2R40,
TAS2R5, TAS2R60, TAS2R6P, TBC1D1, TBC1D10C, TBC1D29P, TBC1D2B, TBC1D30, TBC1D3K, TBC1D3P5, TBCD, TBKBP1, TBX1, TBX19, TBX21, TBXAS1, TCAM1P, TCHH, TCN2, TCP11, TEC, TEN1, TENT5A, TENT5C, TERT,
TESC, TESMIN, TEX101, TEX12, TEX14BP, TEX22, TEX30, TFAP2E, TFEC, TGFB1, TGFBR3L, TGFBRAP1, TGM3, TGM5, THAP5P1, THEMIS2, TIAL1, TIFAB, TIPE2, TLR2, TLR9, TLX3, TM4SF19-DYNLT2B, TM6SF1, TM7SF3,
TMBIM4, TMC6, TMC8, TMCC2, TMEM100, TMEM102, TMEM121, TMEM121B, TMEM160, TMEM163, TMEM165, TMEM191A, TMEM202, TMEM220, TMEM221, TMEM238, TMEM255B, TMEM258, TMEM71, TMEM86B, TMEM92, TMEM94, TMIE, TMIGD2, TMIGD3,
TMOD4, TMSB10P2, TMSB15A, TMSB15B, TMSB4X, TMSB4XP1, TMSB4XP8, TMTC2, TNF, TNFRSF14, TNFRSF1A, TNFRSF1B, TNFSF13B, TNFSF8, TNK2, TNNI3K, TNNT3, TNRC18, TOMM20L, TOP1P1, TOR4A, TOX, TP53TG3D, TPK1, TPSAB1,
TPSB2, TPSD1, TPT1, TPT1P10, TPTE2, TPTE2P1, TPTE2P5, TPTE2P6, TRAF3IP3, TRAPPC6A, TRAV36DV7, TRBV12-5, TRBV20-1, TRBV27, TRBV28, TRBV5-4, TRBV6-5, TRBV7-2, TRBV7-3, TRBV8-2, TRBV9, TRBVB, TREM1, TREM2, TREML1,
TREML2, TREML3P, TREML4, TRERF1, TRGC1, TRGC2, TRGV1, TRGV2, TRGV3, TRGV4, TRGV5, TRGV5P, TRGV6, TRGV7, TRGV8, TRH, TRIM14, TRIM26BP, TRIM46, TRIM54, TRIM60P18, TRIM65, TRIM71, TRIM74, TRPC2,
TRPC5OS, TRPM2, TRPM6, TRPV2, TSC22D4, TSGA10IP, TSHZ1, TSHZ3, TSKS, TSLP, TSNARE1, TSPAN16, TSPAN32, TSPAN33, TSPAN7, TSPO, TSPOAP1, TSSK5P, TSSK6, TTC7A, TTLL1, TTYH2, TUBA3D, TUBA3GP, TUBB4A,
TULP1, TXK, TXLNB, TYMS, TYROBP, U2AF1, UBA52, UBA52P8, UBA7, UBASH3B, UBE2Q2, UBE2Q2P10, UBL5, UBL5P2, UBXN7, UCN, UCP2, UCP3, UGT2B28, UGT3A2, ULK4P1, ULK4P2, ULK4P3, UMODL1, UNC13D,
UNC93B1, UNCX, UPF2, UPF3AP2, UPK3A, USP14, USP17L14P, USP46, USP51, UTS2, VAMP8, VASH1, VAV1, VAV3, VDAC2P2, VHLL, VILL, VIPR2, VN1R17P, VN1R42P, VN1R5, VN1R67P, VPS13C, VPS18, VPS28,
VPS4B, VSIG2, VSIG4, VSTM1, VTI1BP2, VTI1BP3, VWCE, WAS, WASH4P, WASHC2FP, WDFY2, WDFY4, WDR88, WEE2, WIF1, WIPF1, WNK3, WNT11, WNT8B, WT1, XCR1, XK, XPNPEP1, XXYLT1, XYLT1,
YAP1P1, YBX2, YPEL1, YPEL2, ZAP70, ZAR1, ZBED4, ZBTB16, ZBTB44, ZBTB49, ZC3H12D, ZC3HAV1L, ZCCHC18, ZCWPW1, ZDHHC11, ZEB2, ZFP2, ZFP36L2, ZFP92, ZFYVE27, ZG16B, ZMAT1, ZMIZ1, ZMYND10, ZMYND12,
ZNF141, ZNF177, ZNF22, ZNF25, ZNF267, ZNF285BP, ZNF296, ZNF32, ZNF33BP1, ZNF37A, ZNF37CP, ZNF428, ZNF438, ZNF444P1, ZNF467, ZNF469, ZNF511-PRAP1, ZNF516, ZNF550, ZNF559-ZNF177, ZNF575, ZNF603P, ZNF630, ZNF662, ZNF671,
ZNF696, ZNF701, ZNF705EP, ZNF71, ZNF763, ZNF783, ZNF804A, ZNF815P, ZNF833P, ZNF837, ZNF879, ZNF890P, ZNF965P, ZNRF2, ZNRF2P1, ZP3, ZSCAN12P1, ZSCAN23, ZXDA, ZYX

Gene list: KASUMI1
